# LINC01030

Organism: Homo sapiens
Source: Enrichr library lncHUB lncRNA Co-Expression
Set type: genes whose expression correlates most with the named gene across public RNA-seq samples
Resource: https://amp.pharm.mssm.edu/lnchub/

Genes (100):
SPAM1 FAM221B METTL6 OR5W2 DEFB118 ASB18 DKKL1 KIR3DX1 H4C15 NECAB1 TEX54 NFILZ ZNF66 C8orf88 CRX TMEM97 SLC35G3 PCDHB1 S100G SLC4A7 SLC35G5 CDC27 GALNTL5 TEX51 DEFB105A
GOLGA6A AMIGO2 TRIM75 ANXA9 PRSS37 GJD4 LRRC69 SLC19A4P TAAR5 ZBTB6 TTC39B DAOA SEC14L3 EXD1 ZNF44 PCDH10 NCR1 SKIDA1 GAPVD1 FSIP1 RBM11 BMPR1B AMZ2 HACL1 SNAPC3
CD160 GOLGA6C TAFA2 EAF1 KCNJ3 NTMT2 CBLL2 CATSPER4 DEPDC4 OR5AP2 GOLGA6D SHOX OR9Q1 CST8 PCED1B SLC35G4 LYPD4 CYLC2 ZNF726 OR10K1 COLQ C17orf58 ATG5 TMEM225 FSCB
GOLGA6B OR6S1 PPP6C MSANTD1 NOL11 SPATA3 TMEM271 GOLGA8F GRPR GLT6D1 NKAIN1 CCDC196 CCDC174 MTRES1 WDR20 TMEM64 SLC30A8 OR2B3 OR5A1 PROP1 H4C14 KLHL10 GOLGA8G PSMD12 OR4K2
